ejaculatory bulb muscle cell
Drosophila melanogaster, Alliance of Genome Resources curated wild-type expression

Any muscle cell (FBbt:00005074) that is part of some ejaculatory bulb muscle (FBbt:00059027).

Identifier: FBbt:00003551
Parent terms: is a adult somatic muscle cell; is a male-specific anatomical entity; part of ejaculatory bulb muscle

Genes expressed here (1):
- dsx (doublesex): (adult stage, in situ reporter) PMID:24991959; (adult stage, in situ reporter) PMID:20454565
